hyperosmotic stress resistance: decreased (glycerol)
Saccharomyces cerevisiae S288C, Saccharomyces Genome Database phenotype annotations

Parent terms: is a hyperosmotic stress resistance: decreased

Genes whose perturbation gives this phenotype (1):
- ERG6 (sterol 24-C-methyltransferase): null, classical genetics, mutant has lowered survival after osmotic shock at 30MPa osmotic pressure but is rescued by 250 uM e PMID:21081111
